Organism: Mus musculus (genes given as human orthologs)
Source: Harmonizome dataset ENCODE Transcription Factor Binding Site Profiles (part 2 of 4)
Set type: transcription factor binding site profile
Association: gene-transcription factor binding site profile associations by binding of transcription factor near transcription start site of gene in cell line
Measurement: transcription factor DNA-binding by ChIP-seq

Genes, continued:
ELAPOR1, ELAVL1, ELF1, ELF3, ELF4, ELK1, ELK3, ELK4, ELL, ELL2, ELL3, ELMO1, ELMO2, ELMOD2, ELMOD3, ELOA, ELOB, ELOC, ELOVL1, ELOVL5, ELOVL6, ELOVL7, ELP1, ELP2, ELP3,
ELP4, ELP5, ELP6, EMC1, EMC10, EMC2, EMC3, EMC4, EMC6, EMC7, EMC8, EMC9, EMD, EME1, EME2, EMG1, EML2, EML3, EML4, EML5, EML6, EMP1, EMP3, EMSY, ENAH,
ENC1, ENDOG, ENDOV, ENGASE, ENHO, ENKD1, ENKUR, ENO1, ENO2, ENO4, ENOPH1, ENPP1, ENPP2, ENSA, ENTPD1, ENTPD4, ENTPD5, ENTPD6, ENTPD7, ENTR1, ENY2, EOGT, EP300, EP400, EPB41,
EPB41L2, EPB41L5, EPC1, EPCAM, EPG5, EPHA4, EPHX1, EPM2AIP1, EPN2, EPOP, EPOR, EPRS1, EPS15, EPS15L1, ERAL1, ERAP1, ERBB3, ERBIN, ERC1, ERCC1, ERCC2, ERCC3, ERCC4, ERCC5, ERCC6,
ERCC6L, ERCC6L2, ERCC8, ERF, ERFE, ERG28, ERGIC1, ERGIC2, ERGIC3, ERH, ERI1, ERI2, ERI3, ERICH1, ERICH6, ERLEC1, ERLIN1, ERLIN2, ERMP1, ERN1, ERO1A, ERO1B, ERP29, ERP44, ESCO1,
ESCO2, ESD, ESF1, ESPL1, ESRRA, ESS2, ESYT1, ESYT2, ETAA1, ETF1, ETFA, ETFB, ETFDH, ETFRF1, ETNK1, ETNK2, ETS1, ETS2, ETV1, ETV3, ETV4, ETV5, ETV6, EVI2A, EVI2B,
EWSR1, EXD2, EXO1, EXO5, EXOC1, EXOC2, EXOC3, EXOC3L1, EXOC4, EXOC5, EXOC6B, EXOC7, EXOC8, EXOG, EXOSC1, EXOSC10, EXOSC2, EXOSC3, EXOSC4, EXOSC5, EXOSC6, EXOSC7, EXOSC8, EXOSC9, EXT1,
EXT2, EXTL2, EXTL3, EYA3, EZH1, EZH2, F11R, F3, F8A1, FAABTP, FAAH, FAAP100, FAAP20, FAAP24, FABP1, FABP5, FADD, FADS1, FADS6, FAF1, FAF2, FAH, FAHD1, FAHD2A, FAIM,
FAM110A, FAM111A, FAM114A1, FAM114A2, FAM117A, FAM117B, FAM120A, FAM120AOS, FAM120B, FAM120C, FAM124B, FAM131A, FAM13B, FAM149B1, FAM151B, FAM156A, FAM161B, FAM162A, FAM167A, FAM167B, FAM168A, FAM168B, FAM171B, FAM174A, FAM174C,
FAM185A, FAM193A, FAM193B, FAM199X, FAM204A, FAM20B, FAM216A, FAM219A, FAM219B, FAM220A, FAM222A, FAM222B, FAM227A, FAM228B, FAM229B, FAM234A, FAM241A, FAM32A, FAM3A, FAM43A, FAM50A, FAM53A, FAM53B, FAM53C, FAM76A,
FAM76B, FAM89A, FAM89B, FAM8A1, FAM91A1, FAN1, FANCA, FANCB, FANCC, FANCD2, FANCE, FANCF, FANCG, FANCI, FANCL, FANCM, FANK1, FAR1, FARP1, FARP2, FARS2, FARSA, FARSB, FAS, FASN,
FASTK, FASTKD1, FASTKD2, FASTKD3, FASTKD4, FASTKD5, FAU, FBF1, FBH1, FBL, FBLN1, FBRSL1, FBXL12, FBXL13, FBXL14, FBXL15, FBXL17, FBXL18, FBXL19, FBXL2, FBXL20, FBXL3, FBXL4, FBXL5, FBXL6,
FBXL8, FBXL9P, FBXO10, FBXO11, FBXO2, FBXO21, FBXO22, FBXO25, FBXO28, FBXO3, FBXO30, FBXO31, FBXO32, FBXO33, FBXO34, FBXO36, FBXO38, FBXO42, FBXO43, FBXO44, FBXO45, FBXO46, FBXO47, FBXO48, FBXO5,
FBXO6, FBXO7, FBXO8, FBXO9, FBXW11, FBXW2, FBXW4, FBXW5, FBXW7, FBXW8, FBXW9, FCF1, FCGR2B, FCHO1, FCHO2, FCHSD1, FCHSD2, FCRL1, FDFT1, FDPS, FDX1, FDX2, FDXACB1, FDXR, FECH,
FEM1A, FEM1B, FEM1C, FEN1, FER, FERMT3, FERRY3, FES, FETUB, FEZ2, FFAR1, FGD2, FGD3, FGD6, FGF11, FGF9, FGFBP3, FGFR1OP2, FGFR3, FGFRL1, FGGY, FGL2, FHIP1B, FHIP2A, FHIP2B,
FHL3, FHOD1, FHOD3, FIBP, FICD, FIG4, FIGNL1, FIMP1, FIP1L1, FIRRM, FIS1, FITM2, FIZ1, FKBP11, FKBP14, FKBP15, FKBP1A, FKBP1B, FKBP2, FKBP3, FKBP4, FKBP5, FKBP7, FKBP8, FKBPL,
FKRP, FKTN, FLAD1, FLCN, FLI1, FLII, FLNA, FLNB, FLOT1, FLOT2, FLT3, FLT3LG, FLVCR1, FLYWCH1, FMC1, FMN2, FMNL2, FMNL3, FMO5, FMR1, FNBP1, FNBP1L, FNBP4, FNDC11, FNDC3A,
FNIP1, FNTA, FNTB, FOCAD, FOS, FOSB, FOSL1, FOSL2, FOXA3, FOXD2, FOXJ1, FOXJ2, FOXJ3, FOXK1, FOXM1, FOXN2, FOXO1, FOXO3, FOXO4, FOXP4, FOXRED1, FOXS1, FPGS, FPGT, FRA10AC1,
FRAS1, FRAT1, FRAT2, FRG1, FRMD6, FRMD8, FRRS1, FRS2, FRS3, FRYL, FSAF1, FSCN1, FSIP1, FTL, FTO, FTSJ1, FTSJ3, FUBP1, FUBP3, FUCA1, FUCA2, FUNDC1, FUNDC2, FURIN, FUS,
FUT2BP, FUT7, FUT8, FUZ, FXN, FXR1, FXR2, FXYD5, FYCO1, FYN, FYRD1, FYTTD1, FZD2, FZD4, FZD5, FZD7, FZR1, G2E3, G3BP1, G3BP2, G6PC3, G6PD, GAA, GAB2, GAB3,
GABARAP, GABARAPL1, GABARAPL2, GABBR1, GABPA, GABPB1, GABPB2, GABRD, GADD45A, GADD45B, GADD45G, GADD45GIP1, GAK, GAL3ST2, GALC, GALE, GALK1, GALK2, GALNS, GALNT1, GALNT10, GALNT11, GALNT12, GALNT14, GALNT2,
GALNT4, GALNT6, GALNT7, GALR3, GALT, GAMT, GAN, GANAB, GANC, GAPDH, GAPVD1, GAR1, GARIN5A, GARS1, GART, GAS2L1, GAS2L3, GATA3, GATAD1, GATAD2A, GATB, GATC, GATD1, GATM, GBA1,
GBA2, GBF1, GBGT1, GBP2, GBP3, GBP4, GBP5, GBP6, GBP7, GCA, GCAT, GCC1, GCC2, GCDH, GCFC2, GCH1, GCHFR, GCLC, GCLM, GCN1, GCSH, GDAP2, GDE1, GDF11, GDF15,
GDI1, GDI2, GDPD1, GDPD5, GDPGP1, GEM, GEMIN2, GEMIN4, GEMIN5, GEMIN6, GEMIN7, GEMIN8, GEN1, GET1, GET3, GET4, GFER, GFI1, GFI1B, GFM1, GFM2, GFOD1, GFOD2, GFPT1, GFUS,
GGA1, GGA2, GGA3, GGACT, GGCT, GGCX, GGN, GGNBP1, GGNBP2, GGPS1, GGT7, GGTA1P, GHDC, GHITM, GHSR, GID4, GIGYF2, GIMAP1, GIMAP3P, GIMAP4, GIMAP5, GIMAP6, GIMAP7, GIMAP8, GIN1,
GINM1, GINS1, GINS2, GINS3, GINS4, GIPC1, GIPC3, GIT1, GIT2, GJA1, GJD3, GK5, GKAP1, GLA, GLB1, GLB1L, GLCCI1, GLE1, GLG1, GLI1, GLIPR1, GLIPR2, GLIS1, GLMN, GLMP,
GLO1, GLOD4, GLRA1, GLRX, GLRX2, GLRX3, GLRX5, GLS, GLS2, GLT8D1, GLTP, GLUD1, GLUL, GLYCTK, GLYR1, GM2A, GMCL1, GMDS, GMEB1, GMFB, GMFG, GMIP, GMNN, GMPPA, GMPPB,
GMPR2, GMPS, GNA11, GNA12, GNA13, GNA15, GNAI2, GNAI3, GNAQ, GNAS-AS1, GNAZ, GNB1, GNB1L, GNB2, GNE, GNG10, GNG12, GNG2, GNG3, GNG5, GNG8, GNGT2, GNL1, GNL2, GNL3,
GNL3L, GNPAT, GNPDA1, GNPDA2, GNPNAT1, GNPTAB, GNPTG, GNS, GOLGA1, GOLGA2, GOLGA3, GOLGA4, GOLGA5, GOLGA7, GOLM1, GOLM2, GOLPH3, GOLPH3L, GOLT1B, GON7, GOPC, GORAB, GORASP1, GORASP2, GOSR1,
GOSR2, GOT1, GOT2, GPAA1, GPALPP1, GPAM, GPANK1, GPAT3, GPAT4, GPATCH1, GPATCH11, GPATCH2, GPATCH2L, GPATCH3, GPATCH4, GPATCH8, GPBP1, GPBP1L1, GPC1, GPCPD1, GPD1L, GPD2, GPHN, GPKOW, GPM6A,
GPN1, GPN2, GPN3, GPR107, GPR108, GPR132, GPR137C, GPR146, GPR15, GPR153, GPR155, GPR157, GPR158, GPR160, GPR162, GPR171, GPR174, GPR18, GPR180, GPR19, GPR3, GPR34, GPR65, GPRASP1, GPRASP3,
GPRC5A, GPRIN1, GPS1, GPS2, GPSM1, GPSM2, GPSM3, GPT, GPT2, GPX1, GPX3, GPX4, GRAMD1A, GRAMD1B, GRAMD1C, GRAMD2B, GRB2, GRHL1, GRHPR, GRIN2D, GRINA, GRIPAP1, GRK2, GRK4, GRK5,
GRK6, GRM4, GRM6, GRM8, GRN, GRPEL1, GRPEL2, GRSF1, GRWD1, GSAP, GSDMD, GSE1, GSK3A, GSK3B, GSKIP, GSN, GSPT1, GSR, GSS, GSTCD, GSTM1, GSTM4, GSTO1, GSTP1, GSTT1,
GSTT2, GSTZ1, GSX1, GTF2A1, GTF2A1L, GTF2A2, GTF2B, GTF2E1, GTF2E2, GTF2F1, GTF2F2, GTF2H1, GTF2H2, GTF2H3, GTF2H4, GTF2H5, GTF2I, GTF2IRD1, GTF2IRD2, GTF3A, GTF3C1, GTF3C2, GTF3C3, GTF3C4, GTF3C5,
GTF3C6, GTPBP1, GTPBP2, GTPBP3, GTPBP4, GTPBP6, GTPBP8, GTSE1, GUCD1, GUF1, GUK1, GUSB, GXYLT1, GYG1, GYPA, GYPC, GYS1, GZF1, H1-0, H1-1, H1-2, H1-3, H1-4, H1-5, H1-8,
H2AC11, H2AC12, H2AC13, H2AC14, H2AC15, H2AC20, H2AC21, H2AC25, H2AC6, H2AC8, H2AJ, H2AX, H2AZ1, H2AZ2, H2BC11, H2BC12, H2BC13, H2BC14, H2BC15, H2BC21, H2BC26, H2BC3, H2BC4, H2BC6, H2BC8,
H2BC9, H2BP2, H3-3A, H3C1, H3C10, H3C11, H3C2, H3C3, H3C4, H3C6, H3C7, H3C8, H4C1, H4C11, H4C12, H4C14, H4C16, H4C2, H4C3, H4C4, H4C6, H4C8, H4C9, H6PD, HAAO,
HABP4, HACD1, HACD2, HACD3, HACE1, HACL1, HACL2, HADH, HADHA, HADHB, HAGH, HAGHL, HAP1, HAPSTR1, HARBI1, HARS1, HARS2, HASPIN, HAT1, HAUS1, HAUS2, HAUS3, HAUS4, HAUS5, HAUS6,
HAUS7, HAUS8, HAX1, HBP1, HBQ1, HBS1L, HCAR2, HCCS, HCFC1, HCFC1R1, HCFC2, HCLS1, HCN2, HCN3, HCST, HDAC1, HDAC10, HDAC2, HDAC3, HDAC5, HDAC6, HDAC8, HDDC2, HDDC3, HDGF,
HDGFL2, HDHD2, HDHD3, HDHD5, HDIP1, HDLBP, HEATR1, HEATR3, HEATR5A, HEATR5B, HEATR6, HECA, HECTD1, HECTD3, HECTD4, HEG1, HELB, HELLS, HELQ, HELZ, HELZ2, HEMK1, HEMK2, HERC1, HERC2,
HERC3, HERC4, HERC6, HERPUD1, HERPUD2, HES1, HES2, HES3, HES5, HES6, HEXA, HEXB, HEXIM1, HEXIM2, HEY1, HEY2, HGH1, HGS, HGSNAT, HHEX, HIBADH, HIBCH, HIC1, HIC2, HIF1A,
HIF1AN, HIGD1A, HIGD2A, HIKESHI, HILPDA, HINFP, HINT1, HINT2, HINT3, HIP1R, HIPK1, HIPK2, HIPK3, HIRA, HIRIP3, HIVEP1, HIVEP2, HIVEP3, HJURP, HK2, HLA-A, HLA-DMB, HLA-DOA, HLA-DOB, HLA-DQA1,
HLA-DQB1, HLA-DRA, HLA-DRB5, HLA-E, HLA-G, HLCS, HLF, HLTF, HLX, HM13, HMBOX1, HMBS, HMCES, HMG20A, HMG20B, HMGA1, HMGB1, HMGB2, HMGB3, HMGCL, HMGCR, HMGN1, HMGN2, HMGN3, HMGN5,
HMGXB3, HMGXB4, HMMR, HMOX1, HMOX2, HMX2, HNF1B, HNRNPA0, HNRNPA3, HNRNPAB, HNRNPC, HNRNPD, HNRNPDL, HNRNPF, HNRNPH1, HNRNPH2, HNRNPH3, HNRNPK, HNRNPL, HNRNPLL, HNRNPM, HNRNPR, HNRNPU, HNRNPUL1, HNRNPUL2,
HOMER1, HOMER3, HOMEZ, HOOK2, HOOK3, HOXA1, HOXA10, HOXA3, HOXB4, HOXC4, HOXD4, HP1BP3, HPCA, HPCAL1, HPDL, HPF1, HPGDS, HPRT1, HPS1, HPS3, HPS4, HPS5, HPS6, HPSE, HRAS,
HRC, HRH3, HROB, HS1BP3, HS2ST1, HS3ST3B1, HS3ST6, HS6ST1, HSBP1, HSCB, HSD11B1, HSD11B2, HSD17B10, HSD17B11, HSD17B12, HSD17B4, HSD17B7, HSD17B8, HSDL1, HSDL2, HSF1, HSF2, HSH2D, HSP90AA1, HSP90AB1,
HSP90B1, HSPA12B, HSPA13, HSPA14, HSPA2, HSPA4, HSPA4L, HSPA5, HSPA8, HSPA9, HSPB3, HSPB6, HSPB9, HSPBAP1, HSPBP1, HSPD1, HSPE1, HSPG2, HSPH1, HTATSF1, HTR2A, HTRA2, HTT, HUS1, HUS1B,
HUWE1, HVCN1, HYAL2, HYAL3, HYCC1, HYCC2, HYDIN, HYI, HYLS1, HYOU1, HYPK, IAH1, IARS1, IARS2, IBA57, IBTK, ICAM1, ICAM5, ICE2, ICMT, ICOSLG, ID1, ID2, ID3, IDH1,
IDH2, IDH3A, IDH3B, IDH3G, IDI1, IDNK, IDS, IDUA, IER2, IER3, IER3IP1, IER5, IER5L, IFFO1, IFI16, IFI27L1, IFI30, IFI35, IFIH1, IFIT1, IFIT2, IFITM2, IFNAR1, IFNAR2, IFNGR1,
IFNGR2, IFNLR1, IFRD1, IFRD2, IFT122, IFT140, IFT172, IFT20, IFT22, IFT25, IFT27, IFT38, IFT43, IFT46, IFT52, IFT54, IFT56, IFT57, IFT70B, IFT74, IFT80, IFT88, IGBP1, IGF1R, IGF2BP3,
IGF2R, IGFALS, IGFBP2, IGHMBP2, IGSF8, IGSF9, IGSF9B, IK, IKBIP, IKBKB, IKBKE, IKBKG, IKZF3, IKZF5, IL10, IL10RA, IL10RB, IL12RB1, IL12RB2, IL13, IL15, IL15RA, IL17D, IL17RA, IL1RAP,
IL2RA, IL2RB, IL2RG, IL3RA, IL40, IL4I1, IL4R, IL5RA, IL6R, IL6ST, IL9R, ILF2, ILF3, ILK, ILKAP, ILRUN, IMMP1L, IMMP2L, IMMT, IMP3, IMP4, IMPA1, IMPA2, IMPACT, IMPDH1,
IMPDH2, INAFM1, INAVA, INCA1, INCENP, INF2, ING1, ING2, ING3, ING4, ING5, INHBE, INIP, INKA1, INKA2, INO80, INO80B, INO80C, INO80D, INO80E, INPP1, INPP4A, INPP5B, INPP5D, INPP5E,
INPP5F, INPP5K, INPPL1, INSIG1, INSR, INSYN1, INTS1, INTS10, INTS12, INTS13, INTS14, INTS15, INTS2, INTS3, INTS4, INTS5, INTS6, INTS6L, INTS7, INTS8, INTS9, INVS, IP6K1, IP6K3, IPMK,
IPO11, IPO13, IPO4, IPO5, IPO7, IPO8, IPO9, IPPK, IQCB1, IQCC, IQCE, IQCH, IQCK, IQGAP1, IQGAP2, IQGAP3, IQSEC1, IQSEC2, IQSEC3, IRAG2, IRAK1, IRAK1BP1, IRAK2, IRAK4, IREB2,
IRF1, IRF2, IRF2BP1, IRF2BP2, IRF2BPL, IRF3, IRF5, IRF6, IRF7, IRF8, IRF9, IRGM, IRGQ, IRS2, ISCA1, ISCA2, ISCU, ISG20, ISG20L2, ISL2, ISOC1, ISOC2, IST1, ISY1, ISYNA1,
ITCH, ITFG1, ITFG2, ITGA3, ITGA4, ITGA6, ITGAL, ITGAV, ITGB1BP1, ITGB2, ITGB3, ITGB3BP, ITGB5, ITGB7, ITM2B, ITM2C, ITPA, ITPK1, ITPKA, ITPKB, ITPKC, ITPR1, ITPR2, ITPR3, ITPRID2,
ITPRIP, ITPRIPL1, ITSN1, ITSN2, IVD, IVNS1ABP, IWS1, IZUMO4, JADE2, JAGN1, JAK1, JAK2, JAK3, JAKMIP2, JARID2, JDP2, JKAMP, JMJD4, JMJD6, JMJD7, JMJD8, JMY, JOSD1, JOSD2, JPT1,
JPT2, JPX, JRK, JTB, JUN, JUNB, JUND, KANK3, KANSL1, KANSL1L, KANSL2, KANSL3, KARS1, KAT14, KAT2A, KAT2B, KAT5, KAT6A, KAT6B, KAT7, KAT8, KATNA1, KATNAL1, KATNAL2, KATNB1,
KATNBL1, KATNIP, KAZALD1, KBTBD2, KBTBD3, KBTBD4, KBTBD8, KCMF1, KCNA7, KCNAB2, KCNAB3, KCNB1, KCNC3, KCNH2, KCNH4, KCNH6, KCNK10, KCNK13, KCNK5, KCNMB3, KCNMB4, KCNQ1OT1, KCNQ5, KCNS1, KCTD10,
KCTD11, KCTD12, KCTD13, KCTD18, KCTD2, KCTD20, KCTD21, KCTD3, KCTD5, KCTD6, KCTD7, KCTD9, KDELR1, KDELR2, KDELR3, KDM1A, KDM1B, KDM2A, KDM2B, KDM3A, KDM3B, KDM4A, KDM4B, KDM4D, KDM5A,
KDM5B, KDM5C, KDM6A, KDM6B, KDM7A, KDM8, KDSR, KEAP1, KGD4, KHDC4, KHDRBS1, KHK, KHNYN, KHSRP, KIAA0040, KIAA0232, KIAA0319L, KIAA0513, KIAA0586, KIAA0825, KIAA0930, KIAA1143, KIAA1191, KIAA1549, KIAA2013,
KICS2, KIDINS220, KIF11, KIF13B, KIF14, KIF15, KIF16B, KIF17, KIF18A, KIF18B, KIF19, KIF1B, KIF1C, KIF20A, KIF20B, KIF21B, KIF22, KIF23, KIF24, KIF2A, KIF2C, KIF3A, KIF3B, KIF3C, KIF4A,
KIF5B, KIF7, KIF9, KIFBP, KIFC1, KIFC2, KIN, KISS1R, KIZ, KLC1, KLC2, KLC4, KLF1, KLF10, KLF11, KLF13, KLF16, KLF4, KLF5, KLF6, KLF7, KLF8, KLHDC1, KLHDC10, KLHDC2,
KLHDC3, KLHDC4, KLHDC8B, KLHL10, KLHL11, KLHL12, KLHL14, KLHL15, KLHL18, KLHL2, KLHL20, KLHL21, KLHL24, KLHL25, KLHL26, KLHL27, KLHL28, KLHL36, KLHL42, KLHL6, KLHL7, KLHL8, KLHL9, KLK8, KLRG2,
KMT2A, KMT2C, KMT2E, KMT5A, KMT5B, KMT5C, KNL1, KNOP1, KNSTRN, KNTC1, KPNA1, KPNA2, KPNA3, KPNA4, KPNA6, KPNB1, KPTN, KRABD3, KRAS, KRCC1, KREMEN1, KRIT1, KRR1, KRTCAP2, KRTCAP3,
KSR2, KTI12, KTN1, KXD1, KYAT1, KYAT3, KYNU, L2HGDH, L3HYPDH, L3MBTL2, L3MBTL3, LACC1, LACTB, LACTB2, LAG3, LAGE3, LAMC1, LAMP1, LAMP2, LAMTOR1, LAMTOR2, LAMTOR3, LAMTOR4, LAMTOR5, LANCL1,
LANCL2, LAP3, LAPTM4A, LAPTM4B, LARP1, LARP1B, LARP4B, LARP7, LARS1, LARS2, LAS1L, LASP1, LAT2, LATS1, LATS2, LAX1, LBH, LBR, LCA5, LCA5L, LCLAT1, LCMT1, LCMT2, LCORL, LCP1,
LDAH, LDB1, LDHA, LDLR, LDLRAD3, LDLRAD4, LDLRAP1, LEF1, LEKR1, LEMD2, LEMD3, LENG1, LENG8, LENG9, LEO1, LEPROT, LEPROTL1, LETM1, LETM2, LETMD1, LGALS1, LGALS3BP, LGALS8, LGALSL, LGMN,
LGR4, LGR6, LHFPL4, LHFPL5, LHX3, LIAS, LIAT1, LIG1, LIG3, LIG4, LIMA1, LIMD1, LIMD2, LIMK1, LIMK2, LIMS1, LIN28B, LIN37, LIN52, LIN54, LIN7C, LIN9, LINS1, LIPA, LIPE,
LIPG, LIPT1, LIPT2, LITAF, LIX1L, LLGL1, LLGL2, LLPH, LMAN1, LMAN2, LMAN2L, LMBR1L, LMBRD1, LMBRD2, LMF1, LMF2, LMLN, LMNA, LMNB1, LMNB2, LMNTD2, LMO4, LMO7, LMTK2, LNPEP,
LNPK, LNX2, LOC100505767, LOC101928991, LOC102288414, LOC81691, LONP1, LONP2, LONRF1, LOXL3, LOXL4, LPAR2, LPAR6, LPCAT1, LPCAT3, LPCAT4, LPGAT1, LPIN1, LPIN2, LPP, LRATD2, LRBA, LRCH1, LRCH3, LRCH4,
LRFN4, LRGUK, LRIF1, LRIG2, LRMDA, LRP1, LRP10, LRP11, LRP4, LRP8, LRPAP1, LRPPRC, LRR1, LRRC1, LRRC14, LRRC15, LRRC20, LRRC24, LRRC25, LRRC27, LRRC28, LRRC32, LRRC40, LRRC41, LRRC42,
LRRC45, LRRC46, LRRC47, LRRC49, LRRC56, LRRC57, LRRC58, LRRC59, LRRC61, LRRC63, LRRC73, LRRC75A, LRRC8A, LRRC8B, LRRC8C, LRRC8D, LRRCC1, LRRFIP2, LRRIQ3, LRRK1, LRTOMT, LRWD1, LSG1, LSM1, LSM10,
LSM11, LSM12, LSM14A, LSM14B, LSM2, LSM3, LSM4, LSM5, LSM6, LSM7, LSP1, LSS, LST1, LTA, LTA4H, LTAP1, LTB, LTBP1, LTBP4, LTC4S, LTN1, LTV1, LUC7L, LUC7L2, LUC7L3,
LUZP1, LXN, LY6D, LY6E, LY6K, LY75, LY86, LY9, LY96, LYAR, LYL1, LYN, LYNX1, LYPLA1, LYPLA2, LYRM1, LYRM2, LYRM4, LYRM7, LYRM9, LYSET, LYSMD1, LYSMD2, LYSMD3, LYSMD4,
LYST, LZIC, LZTFL1, LZTR1, LZTS2, LZTS3, M6PR, MAB21L3, MACF1, MACIR, MACO1, MACROD1, MACROH2A1, MAD1L1, MAD2L1, MAD2L1BP, MAD2L2, MADCAM1, MADD, MAEA, MAF1, MAFA, MAFB, MAFF, MAFG,
MAFK, MAGEB3, MAGED1, MAGED2, MAGEH1, MAGI3, MAGOH, MAGOHB, MAGT1, MAIP1, MAK16, MALAT1, MALSU1, MAML1, MAML3, MAN1A2, MAN1B1, MAN2A1, MAN2A2, MAN2B1, MAN2B2, MAN2C1, MANBA, MANBAL, MANEAL,
MANF, MAP1A, MAP1LC3A, MAP1LC3B, MAP1S, MAP2K1, MAP2K2, MAP2K3, MAP2K4, MAP2K5, MAP2K6, MAP2K7, MAP3K1, MAP3K10, MAP3K11, MAP3K12, MAP3K2, MAP3K20, MAP3K3, MAP3K4, MAP3K5, MAP3K7, MAP3K8, MAP4, MAP4K1,
MAP4K2, MAP4K3, MAP4K4, MAP4K5, MAP7D1, MAPDA, MAPK1, MAPK11, MAPK14, MAPK1IP1L, MAPK3, MAPK6, MAPK7, MAPK8, MAPK8IP2, MAPK8IP3, MAPK9, MAPKAPK2, MAPKAPK3, MAPKAPK5, MAPRE1, MAPRE2, MAPT, MARCHF2, MARCHF3,
MARCHF4, MARCHF5, MARCHF6, MARCHF7, MARCHF8, MARCHF9, MARCKS, MARCKSL1, MARF1, MARK2, MARK3, MARK4, MARS1, MARS2, MAST2, MAST3, MASTL, MAT2A, MAT2B, MATCAP1, MATCAP2, MATR3, MAU2, MAVS, MAX,
MAZ, MBD1, MBD2, MBD3, MBD4, MBD5, MBD6, MBIP, MBLAC2, MBNL1, MBNL2, MBNL3, MBOAT2, MBOAT7, MBP, MBTD1, MBTPS1, MBTPS2, MCAT, MCCC1, MCCC2, MCEE, MCFD2, MCL1, MCM10,
MCM2, MCM3, MCM3AP, MCM4, MCM5, MCM6, MCM7, MCM8, MCM9, MCMBP, MCOLN1, MCOLN3, MCPH1, MCRIP1, MCRIP2, MCRS1, MCTS1, MCU, MCUB, MCUR1, MDC1, MDFIC, MDH1, MDH1B, MDH2,
MDM2, MDM4, MDN1, MDP1, ME1, ME2, MEA1, MEAF6, MEAK7, MECP2, MECR, MED1, MED10, MED11, MED12, MED13, MED13L, MED14, MED15, MED17, MED18, MED19, MED20, MED21, MED22,
MED23, MED24, MED25, MED26, MED27, MED28, MED29, MED30, MED31, MED4, MED6, MED7, MED8, MED9, MEF2A, MEF2B, MEF2D, MEIG1, MEIOB, MEIS3, MELK, MEMO1, MEN1, MEPCE, MESD,
METAP1, METAP1D, METAP2, METRN, METTL1, METTL13, METTL14, METTL15, METTL16, METTL17, METTL18, METTL21A, METTL22, METTL23, METTL25, METTL25B, METTL26, METTL27, METTL2A, METTL3, METTL5, METTL6, METTL8, METTL9, MEX3A,
MEX3B, MEX3C, MEX3D, MFAP1, MFAP3, MFAP3L, MFF, MFGE8, MFHAS1, MFN1, MFN2, MFNG, MFSD1, MFSD11, MFSD12, MFSD2A, MFSD6, MFSD8, MGA, MGAT2, MGAT4B, MGAT5, MGLL, MGMT, MGRN1,
MGST2, MGST3, MIA2, MIB1, MICAL1, MICALL1, MICALL2, MICOS10, MICOS13, MICU1, MICU2, MICU3, MID1IP1, MIDEAS, MIEF1, MIEF2, MIEN1, MIER1, MIER2, MIER3, MIF, MIF4GD, MIGA1, MIGA2, MIIP,
MILR1, MIMS1, MINDY1, MINDY2, MINDY3, MINK1, MINPP1, MIOS, MIPEP, MIPOL1, MIR10A, MIR130B, MIR132, MIR142, MIR148A, MIR17HG, MIR183, MIR191, MIR21, MIR210, MIR212, MIR219A1, MIR22, MIR22HG, MIR2861,
MIR301B, MIR330, MIR345, MIR3960, MIR423, MIR425, MIR449B, MIR449C, MIR484, MIR499A, MIR5100, MIR574, MIR718, MIR760, MIR762, MIR9-2, MIR92A1, MIR92B, MIR96, MIRLET7I, MIS12, MIS18A, MIS18BP1, MITD1, MITF,
MIX23, MKI67, MKKS, MKLN1, MKNK1, MKRN1, MKRN2, MKS1, MLEC, MLF2, MLH1, MLKL, MLLT1, MLLT11, MLLT3, MLLT6, MLST8, MLX, MLXIP, MLYCD, MMAA, MMAB, MMACHC, MMADHC, MMD,
MMGT1, MMP11, MMP24, MMP28, MMS19, MMS22L, MMUT, MNAT1, MND1, MNS1, MNT, MOAP1, MOB1A, MOB1B, MOB2, MOB3A, MOB3B, MOB3C, MOB4, MOCOS, MOCS1, MOCS2, MOCS3, MOGS, MOK,
MON1A, MON1B, MON2, MORC2, MORC3, MORF4L1, MORN1, MORN2, MORN5, MOSMO, MOSPD1, MOSPD2, MOSPD3, MOV10, MPC1, MPC2, MPDU1, MPG, MPHOSPH10, MPHOSPH6, MPHOSPH8, MPHOSPH9, MPI, MPIG6B, MPLKIP,
MPND, MPP1, MPP2, MPP7, MPPE1, MPRIP, MPST, MPV17, MPV17L2, MPZ, MPZL1, MPZL2, MPZL3, MRE11, MREG, MRFAP1, MRGBP, MRGPRE, MRI1, MRM1, MRM2, MRM3, MRNIP, MROH1, MROH2A,
MROH8, MRPL1, MRPL10, MRPL12, MRPL13, MRPL14, MRPL15, MRPL16, MRPL17, MRPL18, MRPL19, MRPL2, MRPL21, MRPL22, MRPL23, MRPL24, MRPL27, MRPL28, MRPL3, MRPL30, MRPL32, MRPL33, MRPL34, MRPL35, MRPL36,
MRPL37, MRPL38, MRPL39, MRPL4, MRPL40, MRPL41, MRPL42, MRPL43, MRPL44, MRPL46, MRPL47, MRPL48, MRPL49, MRPL50, MRPL51, MRPL52, MRPL53, MRPL54, MRPL55, MRPL57, MRPL58, MRPL9, MRPS10, MRPS11, MRPS12,
MRPS14, MRPS15, MRPS16, MRPS17, MRPS18A, MRPS18B, MRPS18C, MRPS2, MRPS21, MRPS22, MRPS23, MRPS24, MRPS25, MRPS26, MRPS27, MRPS28, MRPS30, MRPS31, MRPS33, MRPS34, MRPS35, MRPS5, MRPS6, MRPS7, MRPS9,
MRRF, MRS2, MRTFA, MRTFB, MRTO4, MS4A1, MSANTD2, MSH2, MSH3, MSH4, MSH5, MSH6, MSI2, MSL1, MSL2, MSL3, MSMO1, MSN, MSRB1, MSRB2, MST1, MSTO1, MT3, MTA1, MTA2,
MTA3, MTARC2, MTBP, MTCH1, MTCH2, MTCP1, MTDH, MTERF1, MTERF2, MTERF3, MTERF4, MTF1, MTF2, MTFMT, MTFP1, MTFR1, MTFR1L, MTFR2, MTG1, MTG2, MTHFD1, MTHFD1L, MTHFD2, MTHFR, MTHFSD,
MTIF2, MTIF3, MTMR1, MTMR10, MTMR12, MTMR14, MTMR2, MTMR3, MTMR4, MTMR6, MTMR9, MTNAP1, MTO1, MTOR, MTPAP, MTPN, MTR, MTRES1, MTREX, MTRF1, MTRF1L, MTRFR, MTRR, MTSS1, MTTP

Set: SIN3A_CH12.LX_mm9_1
